GO term: deoxycytidine catabolic process
Species: Aspergillus nidulans FGSC A4
Database: Gene Ontology annotations
Description: The chemical reactions and pathways resulting in the breakdown of deoxycytidine, 2-deoxyribosylcytosine, one of the four major nucleosides of DNA.
Identifier: GO:0006217
Synonyms: deoxycytidine breakdown; deoxycytidine catabolism; deoxycytidine degradation
Parent terms: is a deoxycytidine metabolic process; is a pyrimidine deoxyribonucleoside catabolic process
Aspect: biological process
Evidence codes: IBA biological aspect of ancestor

Genes annotated directly (1):
- ANIA_11146 (cytidine deaminase): involved in, IBA
